ARIH2OS (Homo sapiens): relations recorded in curated interaction databases

ARIH2OS interacts with CKMT1A (IntAct/BioGRID) [PMID 30021884]; CKMT1B (IntAct/BioGRID) [PMID 30021884].